Organism: Homo sapiens
Source: miEAA, NPInter mature

microRNAs (40):
- hsa-miR-873-5p
- hsa-miR-181a-3p
- hsa-miR-567
- hsa-miR-3065-3p
- hsa-miR-548n
- hsa-miR-548f-3p
- hsa-miR-181c-3p
- hsa-miR-548a-3p
- hsa-miR-543
- hsa-miR-34a-3p
- hsa-miR-629-3p
- hsa-miR-15b-3p
- hsa-miR-3143
- hsa-miR-510-5p
- hsa-miR-875-3p
- hsa-miR-15a-3p
- hsa-miR-501-3p
- hsa-miR-181d-5p
- hsa-miR-548g-3p
- hsa-miR-16-1-3p
- hsa-miR-548e-3p
- hsa-miR-124-3p
- hsa-miR-548c-3p
- hsa-miR-4262
- hsa-miR-548l
- hsa-miR-181b-5p
- hsa-miR-498-5p
- hsa-miR-186-3p
- hsa-miR-3163
- hsa-miR-205-3p
- hsa-miR-548m
- hsa-miR-513b-5p
- hsa-miR-495-3p
- hsa-miR-3121-3p
- hsa-miR-548p
- hsa-miR-6838-5p
- hsa-miR-497-3p
- hsa-miR-424-3p
- hsa-miR-506-3p
- hsa-miR-195-3p

microRNA set: SPTLC1
